Organism: Bos taurus
Source: Gene Ontology annotations
Aspect: biological process
Evidence codes: IEA electronic annotation

Genes annotated directly (2):
- CD74 (CD74 molecule): involved in, IEA
- CXCR4 (C-X-C motif chemokine receptor 4): involved in, IEA

GO term: positive regulation of macrophage migration inhibitory factor signaling pathway
Any process that activates or increases the frequency, rate or extent of macrophage migration inhibitory factor signaling pathway.
Identifier: GO:2000448
Synonyms: positive regulation of macrophage migration inhibitory factor signalling pathway; positive regulation of MIF signaling pathway
Parent terms: is a positive regulation of cytokine-mediated signaling pathway; is a regulation of macrophage migration inhibitory factor signaling pathway
Regulates: positively regulates macrophage migration inhibitory factor signaling pathway
